# pancreas_Rogers06_10genes_U133A-arrays

Organism: Homo sapiens
Source: GeneSigDB
Tissue: Pancreas
Study organism: Human
Platform: multiple platforms
Source paper: PMID 17012836, Table31

Table 3 Select RNAs increased in the pancreas juice of patients with pancreas cancer vs. non-cancer using U133A arrays

Genes (9):
RABEP1, HS3ST2, CCN6, SORT1, CCL2, ACOT4, LILRB2, FGA, CCL18
